# Hypertrophy of clitoris

Organism: Homo sapiens
Source: DisGeNET, all sources
Class: Disease or Syndrome

Score 0.1 to 0.3 (59):
NR5A1 SRY NR0B1 ATIC ATR CDC6 COX7B CYP11A1 CYP11B1 DHCR7 FGFR2 GATA4 HCCS HSD3B2 INSR MAP3K1 ORC1 ORC4 PEX1 PEX6 PEX10 PEX12 PEX13 PEX14 POR
PEX19 PEX2 PEX5 SOX9 VAMP7 TALDO1 WT1 CDC45 PEX3 CDK13 PEX11B PEX16 FIG4 CD96 TRAIP AGPAT2 ZFPM2 KAT6B ORC6 BSCL2 GMNN WWOX NDUFB11 PEX26 VAC14
DMRT3 FRAS1 CDT1 UBE3B CCNQ TOE1 ESCO2 UBR1 RSPO1

Score below 0.1, mostly text-mined (4):
- CYP21A2 (cytochrome P450 family 21 subfamily A member 2)
- HSD17B3 (hydroxysteroid 17-beta dehydrogenase 3)
- SPATA7 (spermatogenesis associated 7)
- HSD11B1L (hydroxysteroid 11-beta dehydrogenase 1 like)

UMLS: C0156394
